GO term: mitochondrial RNA modification
Species: Arabidopsis thaliana
Database: Gene Ontology annotations
Description: Any RNA modification that takes place in mitochondrion.
Identifier: GO:1900864
Parent terms: is a mitochondrial RNA metabolic process; is a RNA modification
Child terms with annotated genes: mitochondrial tRNA modification (3); mitochondrial mRNA modification (47)
Aspect: biological process
Evidence codes: IBA biological aspect of ancestor; IGI genetic interaction; IMP mutant phenotype

Genes annotated directly (6):
- AT1G74350 (Intron maturase, type II family protein): acts upstream of or within, IMP PMID:24506473
- MORF1 (multiple organellar RNA editing factor): acts upstream of or within, IMP PMID:22411807
- MORF3 (plastid developmental protein DAG): acts upstream of or within, IMP PMID:22411807
- AT3G13880 (Tetratricopeptide repeat (TPR)-like superfamily protein): acts upstream of or within, IMP PMID:23521509
- GRP4 (glycine-rich RNA-binding protein 4): acts upstream of or within, IGI with GR-RBP3 PMID:11972043
- AT1G64310 (Tetratricopeptide repeat (TPR)-like superfamily protein): acts upstream of or within, IMP PMID:23521509 | involved in, IBA

Further genes annotated to more specific terms (48):
AT1G02150, AT1G02370, AT1G06710, AT1G07590, AT1G15480, AT1G28000, AT1G28020, AT1G32580, AT1G34160, AT1G60770, AT1G72530, AT2G13440, AT2G20710, AT2G46050, AT3G02330, AT3G11350, AT3G11380, AT3G15590, AT3G20930, AT3G22150, AT4G01990, AT4G02820, AT4G11690, AT4G21705, AT4G27340,
AT4G36390, AT5G09450, AT5G27460, AT5G54580, GR-RBP3, GR-RBP5, MEF18, MEF19, MEF20, MEF21, MEF22, MEF29, MEF3, MORF2, MORF4, MORF6, OTP87, PPR596, REME1, RIP1, RPF1, SLG1, SLO2
